vitamin transmembrane transporter activity
Rattus norvegicus, Gene Ontology annotations

Enables the transfer of a vitamin from one side of a membrane to the other.

Identifier: GO:0090482
Parent terms: is a transmembrane transporter activity
Child terms with annotated genes: folic acid transmembrane transporter activity (2); sodium-dependent multivitamin transmembrane transporter activity (1); biotin transmembrane transporter activity (3); L-ascorbic acid transmembrane transporter activity (2); pantothenate transmembrane transporter activity (1); thiamine transmembrane transporter activity (8); ABC-type vitamin B12 transporter activity (3); riboflavin transmembrane transporter activity (8); dehydroascorbic acid transmembrane transporter activity (6); retinol transmembrane transporter activity (3)
Aspect: molecular function
Evidence codes: IEA electronic annotation; ISO sequence orthology

Genes annotated directly (2):
- Slc5a6 (solute carrier family 5 member 6): enables, IEA; ISO
- Lmbrd1 (LMBR1 domain containing 1): enables, ISO

Genes annotated directly: enables, IEA (4):
Gc, Slc19a1, Slc19a3, Slc19a2

Further genes annotated to more specific terms (28):
- Slc22a2 (solute carrier family 22 member 2)
- Abcg3l4 (ATP-binding cassette, subfamily G (WHITE), member 3-like 4)
- Abcg2 (ATP binding cassette subfamily G member 2)
- Slc27a1 (solute carrier family 27 member 1)
- Slc2a1 (solute carrier family 2 member 1)
- Rbp4 (retinol binding protein 4)
- Slc23a2 (solute carrier family 23 member 2)
- Slc52a2 (solute carrier family 52 member 2)
- Stra6 (signaling receptor and transporter of retinol STRA6)
- Abcg3l2 (ATP-binding cassette, subfamily G (WHITE), member 3-like 2)
- Slc22a14 (solute carrier family 22, member 14)
- Gbp6 (guanylate binding protein family member 6)
- Slc2a8 (solute carrier family 2 member 8)
- Stra6l (STRA6-like)
- Slc44a4 (solute carrier family 44, member 4)
- Slc25a19l1 (solute carrier family 25 member 19 like 1)
- Rtbdn (retbindin)
- Slc22a1 (solute carrier family 22 member 1)
- Slc2a10 (solute carrier family 2 member 10)
- Abcc1 (ATP binding cassette subfamily C member 1)
- Abcd4 (ATP binding cassette subfamily D member 4)
- Slc46a1 (solute carrier family 46 member 1)
- Slc25a19 (solute carrier family 25 member 19)
- Slc52a3 (solute carrier family 52 member 3)
- Slc2a2 (solute carrier family 2 member 2)
- Slc2a3 (solute carrier family 2 member 3)
- Slc47a1 (solute carrier family 47 member 1)
- Slc23a1 (solute carrier family 23 member 1)
